Organism: Canis lupus familiaris
Source: Gene Ontology annotations
Aspect: molecular function
Evidence codes: IBA biological aspect of ancestor; IEA electronic annotation

Genes annotated directly (4):
- OTUD5: enables, IBA; IEA
- STAMBP (STAM binding protein): enables, IEA; IBA
- OTUD4: enables, IBA; IEA
- CYLD: enables, IBA; IEA

Genes annotated directly: enables, IEA (5):
DESI2, PSMD14, STAMBPL1, USP54, USP8

GO term: K63-linked deubiquitinase activity
Hydrolysis of a ubiquitin unit from a ubiquitinated protein linked via the Lys63 residue of ubiquitin.
Identifier: GO:0061578
Synonyms: K63-specific deubiquitinase activity; Lys63-specific deubiquitinase activity
Parent terms: is a deubiquitinase activity
